GO term: neuromedin K receptor binding
Species: Homo sapiens
Database: Gene Ontology annotations
Description: Binding to a neuromedin K receptor.
Identifier: GO:0031836
Synonyms: neurokinin-B receptor binding
Parent terms: is a neurokinin receptor binding
Aspect: molecular function
Evidence codes: IPI physical interaction

Genes annotated directly (2):
- TAC1 (tachykinin precursor 1): enables, IPI with TACR3 PMID:12716968
- TAC3 (tachykinin precursor 3): enables, IPI with TACR3 PMID:12716968
